Organism: Gallus gallus
Source: Gene Ontology annotations
Aspect: cellular component
Evidence codes: IBA biological aspect of ancestor; IDA direct assay; IEA electronic annotation; ISS sequence or structural similarity

Genes annotated directly (13):
- TCTEX1D2 (Tctex1 domain containing 2): colocalizes with, IEA
- WDR60 (WD repeat domain 60): colocalizes with, IBA; IEA
- KATNB1 (katanin regulatory subunit B1): located in, IEA; ISS
- KATNA1 (katanin catalytic subunit A1): located in, IEA; ISS
- SBDS (SBDS ribosome maturation factor): located in, ISS; IEA
- DIAPH3 (diaphanous related formin 3): is active in, IEA
- TPX2 (TPX2, microtubule nucleation factor): colocalizes with, IBA; IEA | located in, IEA
- KIF11 (kinesin family member 11): colocalizes with, IEA | located in, IEA
- WDR73 (WD repeat domain 73): colocalizes with, IBA
- CEP63 (centrosomal protein 63): is active in, IBA | located in, IDA PMID:19182792
- TPT1 (tumor protein, translationally-controlled 1): located in, ISS
- KIF2A (kinesin heavy chain member 2A): colocalizes with, IEA; ISS | located in, IEA
- FBF1 (Fas binding factor 1): located in, IEA; ISS

Genes annotated directly: located in, IEA (66):
AAAS, ABRAXAS2, ALPK1, BCCIP, BIRC6, CALM1, CDC14A, CDC14B, CDC6, CDK5RAP2, CEP104, CEP19, CEP85, CEP89, CFAP100, CKAP5, CTDP1, CUL3, DDX11, DYNC1I1, DYNC1LI1, EFHC1, FAM110A, GNAI1, GOLGA2,
HNRNPU, HSF1, KANSL3, KATNAL1, KATNAL2, KNTC1, MAD1L1, MAD2L1, MAPRE1, MCRS1, NEDD9, NEK2, NEK6, NEK7, NIN, NUDCD2, NUMA1, NUP62CL, ODF2, POC1B, PPP2CA, PPP2CB, RAB11A, RAE1, RALBP1,
RGS14, RMDN3, SPAST, TBCCD1, TOPBP1, TOPORS, TTC28, TTLL6, TUBGCP2, TUBGCP3, TUBGCP4, TUBGCP5, TUBGCP6, VPS4A, VPS4B, WDR62

Genes annotated directly: is active in, IBA (7):
- AURKB (aurora kinase B)
- DCTN1 (dynactin subunit 1)
- MTCL1 (microtubule crosslinking factor 1)
- NEDD1 (NEDD1 gamma-tubulin ring complex targeting factor)
- PLK2 (polo like kinase 2)
- PLK3 (polo like kinase 3)
- TACC3 (transforming acidic coiled-coil containing protein 3)

Genes annotated directly: is active in, IBA | located in, IEA (11):
- ASPM
- CENPF (centromere protein F)
- CEP128 (centrosomal protein 128)
- CEP44 (centrosomal protein 44)
- CEP95 (centrosomal protein 95)
- CSPP1
- LATS1 (large tumor suppressor kinase 1)
- LATS2 (large tumor suppressor kinase 2)
- PLK1 (polo like kinase 1)
- SPDL1
- UNC119 (unc-119 lipid binding chaperone)

Further genes annotated to more specific terms (20):
- SPOUT1 (SPOUT domain containing methyltransferase 1)
- KLHL22 (kelch like family member 22)
- CNTRL (centriolin)
- CEP250 (centrosomal protein 250)
- RMDN1 (regulator of microtubule dynamics 1)
- SMC3 (structural maintenance of chromosomes 3)
- NDE1 (nudE neurodevelopment protein 1)
- NUBP2 (nucleotide binding protein 2)
- UBXN2B (UBX domain protein 2B)
- SMC6 (structural maintenance of chromosomes 6)
- DLGAP5 (DLG associated protein)
- MAP10 (microtubule associated protein 10)
- TNKS (tankyrase)
- GIT1 (G protein-coupled receptor kinase interacting ArfGAP 1)
- KLHL21 (kelch like family member 21)
- FAM83D (family with sequence similarity 83, member D)
- KIF20B (kinesin family member 20B)
- FAM161A (family with sequence similarity 161 member A)
- STAG2 (stromal antigen 2)
- NSMCE1 (NSE1 homolog, SMC5-SMC6 complex component)

GO term: spindle pole
Either of the ends of a spindle, where spindle microtubules are organized; usually contains a microtubule organizing center and accessory molecules, spindle microtubules and astral microtubules.
Identifier: GO:0000922
Parent terms: is a cellular anatomical structure; part of spindle
Child terms with annotated genes: polar microtubule (4); spindle pole centrosome (10); meiotic spindle pole (1); mitotic spindle pole (25)
